NTRK1 (neurotrophic receptor tyrosine kinase 1)
Homo sapiens, KEA3, STRING library

Content: functional partners from STRING

Associated proteins (2139):
A1BG, A1BG-AS1, A2M, ABCA1, ABCA2, ABCA7, ABCB1, ABCC11, ABCC8, ABCG2, ABI1, ABI2, ABI3, ABL1, ACE, ACHE, ACKR1, ACTB, ACTG1, ACTL6A, ACTR2, ADAM10, ADAM17, ADAMTS13, ADCYAP1,
ADCYAP1R1, ADD1, ADIPOR1, ADIPOR2, ADORA1, ADORA2A, ADORA2B, ADORA3, ADRA2A, ADRA2B, ADRA2C, ADRB1, ADRB2, ADRB3, ADSS1, ADSS2, AFAP1, AFG2A, AGAP2, AGER, AGRN, AGTR2, AIF1, AK2, AKAP9,
AKR1B1, AKT1, ALB, ALDH1B1, ALG1, ALG11, ALG1L1P, ALG1L2, ALG2, ALK, ALOX5AP, AMH, AMPH, AMY2A, AMY2B, ANGPT1, ANGPT2, ANGPT4, ANK1, ANK2, ANK3, ANKHD1, ANKRD17, ANKRD28, ANKRD49,
ANKRD6, ANKS1A, ANXA5, AP2A1, AP2A2, AP2B1, AP2M1, AP2S1, APAF1, APBA2, APBB1, APBB2, APC, APC2, APCS, APH1A, APLNR, APLP1, APOA1, APOE, APP, APPL1, AR, ARAF, ARC,
AREG, ARF1, ARF3, ARF4, ARF5, ARF6, ARHGAP1, ARHGAP32, ARHGAP33, ARHGAP35, ARHGDIA, ARHGEF1, ARHGEF10, ARHGEF11, ARHGEF4, ARHGEF9, ARID1A, ARID1B, ARID2, ARID4B, ARL1, ARL10, ARL11, ARL13B, ARL14,
ARL15, ARL16, ARL17A, ARL17B, ARL3, ARL4A, ARL4C, ARL4D, ARL5A, ARL5B, ARL5C, ARL6, ARL8A, ARL8B, ARL9, ARTN, ASB3, ASCL1, ASIC1, ASIC2, ASIC3, ASIC4, ASPN, ATAD2B, ATCAY,
ATF3, ATM, ATOH1, ATP12A, ATP1A1, ATP1A4, ATP7A, ATXN1, ATXN2, ATXN2L, AURKA, AVIL, AXIN1, AXIN2, AXL, AZGP1, AZI2, B2M, B4GALNT1, BACE1, BAD, BANF1, BARD1, BAZ1A, BAZ1B,
BAZ2A, BAZ2B, BCAN, BCAS1, BCHE, BCL2L1, BCL2L11, BCL9, BCR, BCS1L, BDKRB1, BDKRB2, BDNF, BECN1, BEX1, BEX2, BEX3, BHLHE40, BIN1, BIRC2, BIRC5, BIRC6, BLMH, BMAL1, BMP10,
BMP15, BMP2, BMP3, BMP4, BMP5, BMP6, BMP7, BMP8A, BMP8B, BOC, BPTF, BRAF, BRCA1, BRCA2, BRD2, BRD3, BRD4, BRDT, BTRC, BUB1B-PAK6, C12orf56, C1QBP, C1QL4, C4B, CA4,
CABP2, CACNA1A, CACNA1B, CACNA1E, CACNA1H, CACNA1I, CADM1, CALB1, CALB2, CALCA, CALM1, CALM2, CALM3, CALR, CAMK2A, CAMK4, CAP1, CAP2, CARF, CASK, CASKIN2, CASP3, CASP6, CASP7, CASP8,
CASP9, CASZ1, CAT, CAV1, CAV2, CAV3, CBFA2T2, CBFA2T3, CBFB, CBL, CBLB, CBLC, CBLN2, CCDC6, CCKAR, CCL2, CCM2, CCN1, CCN2, CCN3, CCNA2, CCNB1, CCND1, CCNE1, CCNL2,
CCR2, CCT5, CD2, CD34, CD4, CD40, CD40LG, CD44, CD58, CD59, CD74, CDC34, CDC37, CDC42, CDH1, CDH17, CDH19, CDH2, CDH24, CDH5, CDK1, CDK2, CDK4, CDK5, CDK5R1,
CDK5R2, CDK6, CDKN1A, CDKN1B, CDKN2A, CDKN2B, CDKN3, CDNF, CEBPA, CEBPD, CECR2, CELSR2, CENPB, CERS1, CFH, CFL1, CFL2, CFLAR, CFTR, CHAT, CHD4, CHD8, CHEK1, CHEK2, CHGA,
CHKA, CHKB, CHL1, CHMP2B, CHMP3, CHRNA4, CHRNA7, CHRND, CHRNE, CHST14, CHUK, CISH, CLIP4, CLK4, CLPB, CLTA, CLTC, CLU, CNKSR2, CNNM1, CNOT3, CNPY2, CNR1, CNR2, CNTF,
CNTFR, CNTN2, CNTNAP2, COG2, COL1A1, COL2A1, COL3A1, COL4A1, COL5A1, COMT, COQ10A, COQ10B, CORIN, CORO1A, CORO1B, CPLANE2, CRB1, CRB2, CREB1, CREBBP, CREBZF, CRHR1, CRHR2, CRK, CRKL,
CRP, CRTC1, CSF1, CSF1R, CSF2, CSF3, CSH1, CSH2, CSHL1, CSNK2A1, CSNK2A2, CSNK2B, CSPG5, CST3, CTAG1A, CTAG1B, CTBP1, CTBP2, CTF1, CTNNB1, CTNND1, CTSD, CTSE, CTSL, CTTN,
CTTNBP2, CUL3, CUX1, CUX2, CX3CL1, CXCL12, CXCL8, CXCR1, CXCR4, CYCS, CYFIP1, CYFIP2, CYLD, CYP46A1, CYRIA, CYTIP, DAAM1, DAAM2, DAB1, DAPK1, DBH, DBN1, DCN, DCTN1, DCX,
DDIT3, DDR1, DDR2, DDT, DDX1, DDX3X, DDX6, DECR1, DERL1, DERL2, DERL3, DHFR, DIABLO, DICER1, DIRAS1, DIRAS2, DIRAS3, DISC1, DLG1, DLG2, DLG4, DLG5, DLK1, DMC1, DNAJA3,
DNAJC10, DNAJC27, DNAJC6, DNAL4, DNM1, DNM2, DNM3, DNMBP, DNTT, DOCK3, DOCK4, DOK1, DOK2, DOK3, DOK4, DOK5, DOK6, DOK7, DPP6, DPYSL2, DRD1, DRD2, DRD3, DRD4, DRD5,
DRGX, DSCAM, DSCAML1, DSG3, DSTN, DUSP1, DUSP12, DUSP19, DUSP26, DUSP4, DUSP5, DUSP6, DVL1, DVL2, DVL3, DYNLL1, DYNLT1, DYRK1A, DYRK3, E2F1, EDA, EDARADD, EDIL3, EDN1, EDN3,
EDNRA, EDNRB, EEA1, EFNA1, EFNA2, EFNA3, EFNA4, EFNA5, EFNB1, EFNB2, EFNB3, EGF, EGFLAM, EGFR, EGR1, EGR2, EGR3, EGR4, EHD1, EHD3, EHD4, EIF1AX, EIF2AK3, EIF4E, EIF4EBP1,
EIF4G1, EIF4G2, EIF4G3, ELANE, ELAVL3, ELP1, EML4, ENAH, ENO1, ENO2, ENTPD1, EP300, EPB41L1, EPHA1, EPHA2, EPHA4, EPHA6, EPHA7, EPHB2, EPHB4, EPHB6, EPHX2, EPO, EPOR, EPRS1,
EPS15, EPS15L1, EPS8, EPYC, ERAS, ERBB2, ERBB3, ERBB4, ERBIN, ERC1, EREG, ERLEC1, ESCO1, ESD, ESR1, ESR2, ETNK1, ETNK2, ETS2, ETV1, ETV4, ETV6, EWSR1, EYA1, EYS,
EZH2, EZR, F2, F2RL1, FABP7, FAIM, FAM174C, FAM9C, FANK1, FAS, FBLN7, FBN1, FBN2, FBN3, FBXO38, FBXO44, FBXO6, FBXW11, FBXW7, FCGR1A, FCGR1BP, FGF1, FGF10, FGF11, FGF13,
FGF16, FGF17, FGF18, FGF19, FGF2, FGF20, FGF21, FGF22, FGF23, FGF3, FGF4, FGF5, FGF6, FGF7, FGF8, FGF9, FGFR1, FGFR2, FGFR3, FGFR4, FGFRL1, FKBP10, FKBP11, FKBP14, FKBP15,
FKBP1A, FKBP1B, FKBP1C, FKBP2, FKBP3, FKBP4, FKBP5, FKBP6, FKBP7, FKBP8, FKBP9, FLOT1, FLOT2, FLRT1, FLT1, FLT3, FLT3LG, FLT4, FMN1, FMNL1, FN1, FNTA, FOS, FOSB, FOSL1,
FOXE1, FOXG1, FOXN4, FOXO1, FOXO3, FOXP3, FRAT1, FRAT2, FRMPD2, FRS2, FRS3, FRZB, FSHB, FSHR, FURIN, FUS, FYN, FZD1, FZD10, FZD2, FZD3, FZD4, FZD5, FZD6, FZD7,
FZD8, FZD9, G3BP1, G3BP2, GAB1, GAB2, GAB4, GABBR1, GABRR3, GAD1, GAD2, GAK, GAL, GALR1, GALR2, GAP43, GAPDH, GAS1, GAS6, GATA1, GATA2, GATA3, GATA4, GBX1, GCG,
GDF1, GDF10, GDF11, GDF15, GDF2, GDF3, GDF5, GDF6, GDF7, GDF9, GDNF, GEM, GET3, GFAP, GFRA1, GFRA2, GFRA3, GGT1, GGT2P, GGTLC3, GH1, GH2, GIPC1, GIPC2, GIPC3,
GJA1, GLDN, GLI1, GLI3, GNA11, GNAQ, GNAS, GNRH1, GOLGA5, GOPC, GP9, GPN2, GRAP, GRAP2, GRAPL, GRB14, GRB2, GRIA1, GRIA2, GRIA4, GRID2IP, GRIK1, GRIN1, GRIN2A, GRIN2B,
GRIP1, GRIP2, GRK2, GRK5, GRM1, GRM2, GRM3, GRM5, GRM6, GRP, GRPR, GSK3A, GSK3B, GSTO1, GSTO2, GSTP1, GTF2B, GTF3A, GYS1, GYS2, GZMM, H3-3A, H3-3B, H3-7, H3C13,
H3C14, H3C15, H4C1, H4C11, H4C12, H4C13, H4C14, H4C15, H4C16, H4C2, H4C3, H4C4, H4C5, H4C6, H4C8, H4C9, HACE1, HAND2, HAP1, HASPIN, HBEGF, HCFC1, HDAC1, HDAC10, HDAC2,
HDAC4, HDAC5, HDAC6, HDAC8, HDC, HELZ2, HES6, HEY1, HFE, HGF, HGS, HHAT, HIPK2, HIPK4, HIVEP3, HMCN2, HMGB2, HMOX2, HOXB5, HOXB6, HPGDS, HPRT1, HRAS, HRH1, HSD11B1,
HSD11B2, HSF2, HSP90AA1, HSP90AB1, HSP90B1, HSPA1A, HSPA4, HSPA5, HSPB1, HSPB2, HSPB3, HSPBP1, HSPG2, HTN3, HTR1A, HTR2A, HTR2C, HTR3A, HTR3B, HTR7, HTT, HUNK, HUWE1, ICAM1, IDH1,
IDH2, IFIT3, IGDCC3, IGF1, IGF1R, IGF2, IGF2R, IGFBP7, IGHMBP2, IGHV3-11, IGHV3-15, IGHV3-43D, IGHV4-38-2, IGLL5, IGLON5, IGSF21, IGSF9, IGSF9B, IKBIP, IKBKB, IKBKG, IL10, IL15, IL16, IL1A,
IL1B, IL1R1, IL2, IL2RG, IL3, IL3RA, IL4, IL5, IL6, IL6R, ILK, ILKAP, INHA, INHBA, INHBB, INHBC, INHBE, INIP, INPP5B, INPP5D, INPP5E, INPP5J, INPP5K, INPPL1, INS,
INS-IGF2, INSRR, IPMK, IRF8, IRS1, IRS2, IRS4, ISL1, ISL2, ISLR2, ITGA2B, ITGAM, ITGAX, ITGB1, ITM2B, ITPKB, ITPKC, ITPR1, ITSN1, ITSN2, IVD, JAG1, JAG2, JAK2, JAKMIP3,
JUN, JUP, KALRN, KAT2A, KAT2B, KCNA1, KCNAB1, KCNAB2, KCNAB3, KCND2, KCNF1, KCNH2, KCNK2, KCNMA1, KCNQ2, KDM4D, KDM6A, KDM6B, KDR, KERA, KIAA1549, KIAA1614, KIDINS220, KIF11, KIF12,
KIF13B, KIF14, KIF15, KIF16B, KIF17, KIF18A, KIF18B, KIF1A, KIF1B, KIF20A, KIF20B, KIF21A, KIF24, KIF25, KIF26A, KIF26B, KIF2A, KIF2B, KIF2C, KIF3A, KIF3B, KIF3C, KIF4A, KIF5A, KIF5B,
KIF5C, KIF6, KIF9, KIFC1, KIFC2, KIFC3, KIRREL1, KIRREL2, KIRREL3, KISS1R, KIT, KITLG, KLC1, KLF1, KLF10, KLF4, KLF5, KLF6, KLF7, KLF9, KLK1, KLK10, KLK11, KLK12, KLK13,
KLK14, KLK15, KLK2, KLK3, KLK4, KLK5, KLK6, KLK7, KLK8, KLK9, KLKB1, KMT2A, KNG1, KRAS, KRIT1, L1CAM, LAMP1, LBX1, LDLR, LEFTY1, LEFTY2, LENG8, LEP, LGALS1, LGALS3,
LGALS4, LGR5, LHX1, LHX8, LIF, LIFR, LILRA1, LILRA2, LILRA4, LILRA6, LILRB1, LILRB2, LILRB3, LILRB5, LINGO1, LINGO3, LLGL1, LMNA, LMO3, LMOD1, LNX1, LNX2, LOC102724560, LONRF2, LOX,
LPAR1, LRCH4, LRFN3, LRG1, LRGUK, LRIG1, LRIG3, LRIT1, LRIT3, LRP1, LRP2, LRP6, LRP8, LRPAP1, LRR1, LRRC1, LRRC10B, LRRC4, LRRC49, LRRC4B, LRRC4C, LRRC56, LRRC7, LRRIQ1, LRRK2,
LRRN1, LRRN3, LRRN4, LRRTM2, LRRTM3, LRRTM4, LRSAM1, LRTM2, LSAMP, LURAP1, MAF, MAFA, MAG, MAGED1, MAGEH1, MAGI3, MAP1B, MAP2, MAP2K1, MAP2K2, MAP2K4, MAP2K5, MAP2K7, MAP3K15, MAP3K3,
MAP3K5, MAP3K6, MAPK1, MAPK10, MAPK11, MAPK12, MAPK13, MAPK14, MAPK15, MAPK3, MAPK4, MAPK6, MAPK7, MAPK8, MAPK8IP1, MAPK8IP2, MAPK8IP3, MAPK9, MAPKAPK5, MAPT, MARCHF7, MATK, MATN2, MATN4, MBP,
MC4R, MCF2, MCL1, MDK, MDM2, MDM4, MECOM, MECP2, MEF2A, MEF2C, MEF2D, MELK, MET, MGAM, MGMT, MIB1, MIB2, MID1, MLH1, MME, MMP2, MMP3, MMP7, MMP9, MNX1,
MPDZ, MPO, MPP2, MPRIP, MPZ, MRAP, MRAS, MRGPRD, MRPL16, MSN, MST1R, MSTN, MTHFR, MTMR2, MTOR, MUSK, MYC, MYCN, MYD88, MYH11, MYL11, MYL12B, MYLIP, MYO5A, MYO5C,
MYO6, MYOCD, MYOD1, MYSM1, N4BP2L1, NAA50, NAP1L5, NAPSA, NAV1, NCAM1, NCAM2, NCK1, NCKAP1, NCOA4, NCOR1, NCS1, NCSTN, NDN, NDUFA13, NEDD4, NEDD4L, NEFH, NEFL, NEFM, NEGR1,
NEK2, NEO1, NES, NEU3, NEUROD1, NEUROG1, NEUROG2, NF1, NF2, NFASC, NFKBIA, NGF, NGFR, NHERF1, NHERF2, NHERF4, NIM1K, NINJ2, NIPBL, NKX2-1, NMB, NME1, NME1-NME2, NME2, NME8,
NODAL, NOG, NOS1, NOS3, NOTCH1, NOTCH2, NOTCH2NLA, NOTCH3, NPFFR2, NPM1, NPS, NPSR1, NPTXR, NPY, NPY1R, NPY2R, NPY4R, NPY5R, NR0B2, NR3C1, NR4A1, NR4A3, NRAS, NRCAM, NRG1,
NRP1, NRP2, NRTN, NRXN1, NSF, NSG1, NTF3, NTF4, NTM, NTN1, NTNG1, NTNG2, NTRK2, NTS, NTSR1, NUDT3, NUMB, NUMBL, NYX, OCA2, OCRL, OGN, OGT, OLIG2, OMG,
OPCML, OPRD1, OPRK1, OPRL1, OPRM1, OR1J4, OS9, OTUD4, P2RX1, P2RX2, P2RX3, P2RX4, P2RY1, P2RY2, P2RY6, PAG1, PAGE1, PAK1, PAK2, PAK3, PAK4, PAK5, PALS2, PAPLN, PARD3,
PARD3B, PARD6A, PARD6B, PARD6G, PARK7, PASK, PATJ, PAX2, PAX3, PAX6, PAX8, PCSK2, PCSK5, PDCD10, PDCD2, PDE4D, PDGFA, PDGFB, PDGFC, PDGFD, PDGFRA, PDGFRB, PDGFRL, PDIK1L, PDLIM7,
PDP1, PDP2, PDPK1, PDXK, PDZD11, PDZD2, PDZD7, PDZK1, PDZRN3, PDZRN4, PECAM1, PELI1, PELI2, PEX12, PGF, PGGT1B, PGM1, PGM2, PGR, PHGDH, PHLPP2, PHOX2A, PHOX2B, PI3, PI4KA,
PIBF1, PICALM, PIDD1, PIEZO2, PIGA, PIK3C2A, PIK3C2B, PIK3C2G, PIK3C3, PIK3CA, PIK3CB, PIK3CD, PIK3CG, PIK3R1, PIK3R2, PIK3R3, PIM1, PIM2, PIM3, PIRT, PITPNB, PKHD1L1, PKLR, PKM, PLAG1,
PLAGL2, PLAT, PLAU, PLCB1, PLCB2, PLCB3, PLCB4, PLCD1, PLCD3, PLCD4, PLCE1, PLCG1, PLCG2, PLCH1, PLCH2, PLCL1, PLCL2, PLCZ1, PLD1, PLD2, PLEK, PLG, PLP1, PLXNA1, PLXNA2,
PLXNA3, PLXNA4, PLXNB1, PLXNB2, PLXNB3, PLXNC1, PLXND1, PNMT, POLD1, POLI, POM121, POTEF, POU1F1, POU4F1, POU4F2, POU4F3, POU6F2, PP2D1, PPARA, PPARG, PPARGC1A, PPEF1, PPEF2, PPM1A, PPM1B,
PPM1D, PPM1E, PPM1F, PPM1G, PPM1K, PPM1L, PPM1N, PPP1CA, PPP1CB, PPP1CC, PPP1R1B, PPP1R7, PPP2CA, PPP2CB, PPP2R3A, PPP2R3B, PPP2R3C, PPP2R5A, PPP2R5B, PPP2R5C, PPP2R5D, PPP2R5E, PPP3CA, PPP3CB, PPP3CC,
PPP3R1, PPP4C, PPP5C, PPP5D1P, PPP6C, PPTC7, PRAM1, PRDM10, PRDM12, PRDM4, PREX1, PREX2, PRICKLE1, PRICKLE2, PRICKLE3, PRKAA1, PRKAA2, PRKAR1A, PRKAR1B, PRKCA, PRKCH, PRKCI, PRKCZ, PRKD1, PRKDC,
PRKN, PRL, PRLR, PRNP, PROM1, PROX1, PSEN1, PSEN2, PSMB10, PSMB7, PSMC2, PSMC6, PSPN, PSRC1, PTCH1, PTCH2, PTEN, PTER, PTF1A, PTGER1, PTGER2, PTGFR, PTGS2, PTK2, PTK2B,
PTK7, PTN, PTPA, PTPN1, PTPN11, PTPN12, PTPN13, PTPN14, PTPN18, PTPN2, PTPN20, PTPN21, PTPN22, PTPN23, PTPN3, PTPN4, PTPN5, PTPN6, PTPN7, PTPN9, PTPRA, PTPRB, PTPRC, PTPRD, PTPRE,
PTPRF, PTPRG, PTPRH, PTPRJ, PTPRK, PTPRM, PTPRN, PTPRN2, PTPRO, PTPRQ, PTPRR, PTPRS, PTPRT, PTPRU, PTPRZ1, PTS, PURA, PURB, PVALB, PXN, QPCT, RAB11A, RAB11B, RAB12, RAB14,
RAB25, RAB2A, RAB2B, RAB39A, RAB39B, RAB42, RAB4A, RAB4B, RAB5A, RAB5C, RAB7A, RAB7B, RABGAP1L, RABGEF1, RABL2A, RABL2B, RAC1, RAC2, RAC3, RAD51, RAD51B, RAD51C, RAD51D, RAF1, RAG2,
RALA, RALB, RALGPS2, RANBP9, RAP1A, RAP1B, RAP2A, RAP2B, RAP2C, RAPGEF1, RAPGEF3, RAPGEF4, RAPSN, RASA1, RASD1, RASD2, RASGRF1, RASGRF2, RASGRP1, RASGRP4, RASL10A, RASL10B, RASL11A, RASL11B, RASL12,
RBFOX3, RBM15, RBM15B, RBPJ, RCBTB1, RDX, RELN, REM1, REM2, REN, RERG, RERGL, RESP18, REST, RET, RETREG1, RGL3, RGS1, RGS10, RGS11, RGS12, RGS13, RGS14, RGS16, RGS17,
RGS18, RGS19, RGS2, RGS20, RGS21, RGS3, RGS4, RGS5, RGS6, RGS7, RGS8, RGS9, RHBDL3, RHEB, RHEBL1, RHOA, RHOB, RHOBTB1, RHOBTB2, RHOBTB3, RHOC, RHOD, RHOF, RHOG, RHOH,
RHOJ, RHOQ, RHOT1, RHOT2, RHOU, RHOV, RIBC2, RICTOR, RILP, RIT1, RIT2, RNASEL, RND1, RND2, RND3, RNF139, RNF31, RNF38, RNF44, RNPEP, ROBO1, ROBO2, ROBO3, ROBO4, ROR1,
ROR2, RORA, ROS1, RPL10, RPL10L, RPS6, RPS6KB1, RPTOR, RRAD, RRAS, RRAS2, RSU1, RTN4, RTN4R, RTN4RL1, RTN4RL2, RUFY2, RUNX1, RUNX1T1, RUNX2, RUNX3, RUSC1, RXRA, RYK, S100B,
SACM1L, SAG, SALL2, SAMD3, SAMD5, SAMSN1, SASH1, SASH3, SBF2, SCG2, SCGB1A1, SCN10A, SCN11A, SCN1A, SCN3A, SCN5A, SCN7A, SCN8A, SCN9A, SCRIB, SCYL3, SDC4, SDK1, SDK2, SEC14L5,
SEC23A, SEC23B, SEL1L, SEMA3A, SEMA3B, SEMA3C, SEMA3D, SEMA3E, SEMA3F, SEMA3G, SEMA4A, SEMA4B, SEMA4C, SEMA4D, SEMA4F, SEMA4G, SEMA5A, SEMA5B, SEMA6A, SEMA6B, SEMA6C, SEMA6D, SEMA7A, SEPTIN14, SERPINA3,
SESN2, SETD2, SFN, SFRP1, SFRP2, SFRP4, SFRP5, SGK1, SGK2, SGK3, SGSM3, SH2B1, SH2B2, SH2B3, SH2D1A, SH2D1B, SH3D19, SH3GL2, SH3GLB1, SH3PXD2A, SH3PXD2B, SHANK1, SHANK2, SHC1, SHC2,
SHC3, SHC4, SHH, SHOX2, SHTN1, SIL1, SIN3A, SIRT5, SIRT7, SKP1, SLC11A1, SLC11A2, SLC12A5, SLC17A6, SLC17A7, SLC17A8, SLC18A2, SLC18A3, SLC25A16, SLC2A1, SLC2A14, SLC2A3, SLC2A4, SLC32A1, SLC34A2,
SLC35F6, SLC5A5, SLC5A7, SLC6A2, SLC6A3, SLC6A4, SLC9A5, SLC9B1, SLC9D1, SLF1, SLIT1, SLIT2, SLIT3, SLITRK1, SLITRK2, SLITRK3, SLITRK4, SLITRK5, SLITRK6, SMAD2, SMAD3, SMAD4, SMAD5, SMAD9, SMARCA4,
SMARCB1, SMARCC1, SMARCC2, SMO, SMPD2, SNAI1, SNAP25, SNCA, SNN, SNTA1, SNX17, SNX27, SOCS1, SOCS3, SOD1, SOD2, SORBS1, SORBS3, SORCS1, SORCS2, SORCS3, SORL1, SORT1, SOS1, SOS2,
SOX10, SOX2, SP1, SP3, SPAST, SPATA13, SPEN, SPHK1, SPP1, SPRY1, SPTA1, SPTAN1, SPTLC1, SPTLC2, SPTSSA, SPTSSB, SQSTM1, SRC, SREBF2, SRF, SSH1, SSH2, SSH3, SST, SSTR1,
STAT1, STAT3, STAT4, STAT5A, STAT5B, STAT6, STK11, STK40, STMN2, STOM, STOML3, STRN, STXBP5, STXBP5L, STYK1, SULT2B1, SUMF2, SV2A, SYN1, SYNGAP1, SYNJ1, SYNJ2, SYNJ2BP, SYNPO2, SYP,
SYT1, TAB1, TAC1, TACC3, TACR1, TAF4, TAF7, TAF7L, TAFA1, TAFA4, TAL1, TAMALIN, TBKBP1, TBP, TBPL1, TCF7L2, TEK, TERT, TFE3, TFG, TFRC, TG, TGFA, TGFB1, TGFB2,
TGFB3, TGM2, TH, THRA, THRB, THY1, TIAM1, TIAM2, TIE1, TIMP1, TLK1, TLR1, TLR10, TLR2, TLR3, TLR4, TLR5, TLR6, TLR7, TLR8, TLR9, TLX3, TMEM127, TMEM86A, TMPRSS2,
TNF, TNFRSF1A, TNFRSF1B, TNFRSF21, TNK2, TNNT1, TNR, TNS1, TONSL, TP53, TP53RK, TPBG, TPCN1, TPM1, TPM2, TPM3, TPM4, TPR, TPTE, TRADD, TRAF6, TRAF7, TRAK1, TRAK2, TRAP1,
TRIB1, TRIB2, TRIB3, TRIM23, TRIM24, TRIM33, TRIM4, TRIM5, TRIO, TRIP11, TRIP6, TRNAU1AP, TRPA1, TRPC3, TRPC6, TRPM8, TRPV1, TRPV2, TRPV3, TRPV4, TSC2, TSHB, TSHR, TSPAN2, TSSK1B,
TSSK2, TSSK3, TSSK4, TSSK6, TTC28, TWIST1, TYR, TYRO3, TYRP1, UAP1, UAP1L1, UBB, UBE2A, UBE2B, UBE2C, UBE2D1, UBE2D2, UBE2D3, UBE2D4, UBE2E1, UBE2E2, UBE2E3, UBE2G1, UBE2I, UBE2J1,
UBE2K, UBE2L3, UBE2L6, UBE2N, UBE2O, UBE2R2, UBE2S, UBE2T, UBE2U, UBE2W, UBE2Z, UBE3A, UBE3B, UBQLN1, UBQLN4, UCHL1, UCHL3, UCK1, UCK2, UCKL1, UGP2, ULK1, ULK2, UNC5A, UNC5B,
UPK2, UROD, USH1C, USH2A, USP14, USP32, USP7, USP8, UTS2R, VAMP1, VAMP2, VAMP4, VANGL1, VANGL2, VAPA, VAPB, VASP, VAV1, VAV2, VAV3, VCAM1, VCP, VEGFA, VEGFB, VEGFC,
VEGFD, VGF, VIP, VPREB1, VPS11, VPS13C, VPS35, VSX2, WAS, WASF1, WASF2, WASL, WDFY2, WDR64, WDTC1, WEE1, WHRN, WLS, WNK1, WNT1, WNT10A, WNT10B, WNT11, WNT16, WNT2,
WNT2B, WNT3, WNT3A, WNT4, WNT5A, WNT5B, WNT6, WNT7A, WNT7B, WNT8A, WNT8B, WNT9A, WNT9B, WT1, XIAP, XPA, XPO1, XRCC3, XRCC5, YTHDF2, YWHAB, YWHAE, YWHAG, YWHAH, YWHAQ,
YWHAZ, ZBTB22, ZBTB25, ZFPM2, ZFYVE1, ZFYVE19, ZNF217, ZNF274, ZNF423, ZNF449, ZNF618, ZNF622, ZNF687, ZSWIM2
